Organism: Rattus norvegicus
Source: Gene Ontology annotations
Aspect: biological process
Evidence codes: ISO sequence orthology

Genes annotated directly (3):
- Cntnap1 (contactin associated protein 1): involved in, ISO
- Cntnap2 (contactin associated protein 2): involved in, ISO
- Pmp22 (peripheral myelin protein 22): acts upstream of or within, ISO

GO term: neuromuscular junction development, skeletal muscle fiber
A process that is carried out at the cellular level which results in the assembly, arrangement of constituent parts, or disassembly of a neuromuscular junction that targets a skeletal muscle fiber.
Identifier: GO:0098529
Parent terms: is a neuromuscular junction development; part of skeletal muscle fiber development
